Organism: Homo sapiens
Source: Probes & Drugs

Targets (4):
- MAPT (microtubule associated protein tau): biochemical pActivity 4.95
- NPSR1 (neuropeptide S receptor 1): biochemical pActivity 5.3
- RORC (RAR related orphan receptor C): biochemical pActivity 4.65
- TDP1 (tyrosyl-DNA phosphodiesterase 1): biochemical pActivity 7.1

Compound: PD230237
